Organism: Rattus norvegicus
Source: Gene Ontology annotations
Aspect: biological process
Evidence codes: ISO sequence orthology; ISS sequence or structural similarity

Genes annotated directly (1):
- Alox15 (arachidonate 15-lipoxygenase): involved in, ISS; ISO

Further genes annotated to more specific terms (2):
- Abca7 (ATP binding cassette subfamily A member 7)
- Trem2 (triggering receptor expressed on myeloid cells 2)

GO term: regulation of engulfment of apoptotic cell
Any process that modulates the frequency, rate or extent of engulfment of apoptotic cell.
Identifier: GO:1901074
Synonyms: regulation of engulfment of apoptotic cell corpse; regulation of engulfment of cell corpse
Parent terms: is a regulation of phagocytosis, engulfment
Regulates: regulates engulfment of apoptotic cell
Child terms with annotated genes: positive regulation of engulfment of apoptotic cell (2)
